regulation of endopeptidase activity (GO:0052548)
Caenorhabditis elegans, WormEnrichr library Coexpression Predicted GO Biological Process 2018

Set type: genes predicted for the term from their co-expression with genes already linked to it

Genes (200):
aagr-1, aagr-2, abf-2, abhd-3.1, AC3.5, acl-12, acox-1.6, acox-3, acy-4, aex-1, aex-4, aqp-4, aqp-7, asm-2, asp-17, asp-3, asp-4, asp-5, B0303.11, bas-1, C01B10.3, C18B2.4, C26B9.5, C26C6.9, C31H5.6,
C49C3.9, C50F4.8, C55A6.7, cat-4, catp-3, cbl-1, cdr-1, cdr-2, clc-1, clec-61, cln-3.1, clp-4, cnnm-2, cpr-3, cpt-3, cpz-2, cri-2, crn-7, ctl-1, ctl-2, ctsa-1.1, ctsa-1.2, ctsa-2, cup-16, cyp-33C4,
cyp-33C7, cyp-33C8, cyp-33C9, cyp-33E1, cyp-34A5, cyp-34A8, cyp-34A9, D2030.2, dach-1, daf-22, dhs-21, dpy-31, ets-9, F11F1.1, F19C7.2, F20G2.5, F25E2.3, F32H5.1, F35C8.5, F35F10.1, F36F2.1, F41E7.2, F56F10.1, F57B9.3, fat-2,
fat-5, fat-6, fshr-1, ftn-1, gba-1, gcp-2.1, gid-2, glc-1, glna-1, glna-2, gob-1, gpa-12, gpd-2, gpd-3, gpx-5, grd-3, gta-1, hacl-1, hen-1, hgo-1, hizr-1, ins-7, jun-1, K07E1.1, K07E3.4,
K08D8.5, kgb-2, kin-15, klf-1, lec-8, lfe-2, lgc-32, lgc-44, lgmn-1, lin-18, lipl-4, lipl-5, lon-1, lys-1, lys-2, lys-7, maoc-1, mpk-2, mtl-1, mul-1, nas-5, nekl-2, nex-1, nhr-153, nhr-8,
nhr-80, nhx-1, nhx-4, nlp-27, nlp-40, nrf-5, nspg-6, osm-11, pah-1, pbo-4, pept-3, pfn-2, pgp-11, pgp-3, pqm-1, prx-13, psd-1, pvf-1, pxl-1, pyk-2, qdpr-1, R07E3.4, R08F11.1, R09F10.1, rhr-1,
rme-1, sbp-1, sek-4, sek-6, sid-2, skr-3, slc-17.4, slc-17.6, slc-9B.2, sma-4, sod-4, spon-1, spp-1, spp-5, sqst-2, srdh-1, srp-6, sta-2, sulp-2, sulp-7, sulp-8, swt-1, swt-6, syx-2, T19D12.4,
tdo-2, thn-2, tli-1, tmem-135, ttm-2, twk-42, twk-5, vamp-8, vglu-3, W02B12.1, Y105C5A.24, Y18D10A.23, Y32F6A.5, Y40H7A.10, Y43C5A.3, Y47G6A.5, Y4C6B.2, Y51A2D.13, Y51B9A.9, Y54G2A.18, Y7A5A.1, zipt-16, zipt-2.1, zipt-2.2, ZK550.6
